Organism: Homo sapiens
Source: GeneSigDB
Tissue: Leukemia
Study organism: Human
Platform: affy_U133A
Source paper: PMID 16109776, Table31

Genes (50):
- PLA2G4A (phospholipase A2 group IVA)
- RP1-170O19.21
- PHKA2 (phosphorylase kinase regulatory subunit alpha 2)
- SMC4 (structural maintenance of chromosomes 4)
- CCND2 (cyclin D2)
- ITM2C (integral membrane protein 2C)
- LPAR6 (lysophosphatidic acid receptor 6)
- MEIS1 (Meis homeobox 1)
- HOXA10 (homeobox A10)
- CARD9 (caspase recruitment domain family member 9)
- HOXA6 (homeobox A6)
- PIEZO2 (piezo type mechanosensitive ion channel component 2)
- ARAP2 (ArfGAP with RhoGAP domain, ankyrin repeat and PH domain 2)
- RRAGD (Ras related GTP binding D)
- MAN1A1 (mannosidase alpha class 1A member 1)
- HOXB6 (homeobox B6)
- PRKAR2B (protein kinase cAMP-dependent type II regulatory subunit beta)
- ADGRE1 (adhesion G protein-coupled receptor E1)
- JUP (junction plakoglobin)
- MEST (mesoderm specific transcript)
- BAALC (BAALC binder of MAP3K1 and KLF4)
- PDE3B (phosphodiesterase 3B)
- HOXB5 (homeobox B5)
- ABHD2 (abhydrolase domain containing 2, acylglycerol lipase)
- APP (amyloid beta precursor protein)
- TRH (thyrotropin releasing hormone)
- SNURF (SNRPN upstream open reading frame)
- MN1 (MN1 proto-oncogene, transcriptional regulator)
- OTULINL (OTU deubiquitinase with linear linkage specificity like)
- SPARC (secreted protein acidic and cysteine rich)
- PBX3 (PBX homeobox 3)
- LTBP1 (latent transforming growth factor beta binding protein 1)
- HOXA7 (homeobox A7)
- PLEK (pleckstrin)
- ITM2A (integral membrane protein 2A)
- GPSM2 (G protein signaling modulator 2)
- HOXA5 (homeobox A5)
- COL4A5 (collagen type IV alpha 5 chain)
- FGFR1 (fibroblast growth factor receptor 1)
- PDGFD (platelet derived growth factor D)
- CD200 (CD200 molecule)
- HPGDS (hematopoietic prostaglandin D synthase)
- CD34 (CD34 molecule)
- DMXL2 (Dmx like 2)
- HOXB2 (homeobox B2)
- GNG7 (G protein subunit gamma 7)
- ARHGAP22 (Rho GTPase activating protein 22)
- HOXA4 (homeobox A4)
- HOXB3 (homeobox B3)
- SMAGP (small cell adhesion glycoprotein)

Signature: Leukemia_Verhaak05_50genes
Table 3. NPM1 mutation-associated gene expression in 275 patients with de novo AML The top 50 unique most discriminating genes and fold change in expression with regard to NPM1 mutation as determined by SAM (up-regulated: increased expression in NPM1 mutant cases; down-regulated: decreased expression in NPM1 mutant cases).
